GO term: nuclear envelope lumen
Species: Gallus gallus
Database: Gene Ontology annotations
Description: The region between the two lipid bilayers of the nuclear envelope; 20-40 nm wide.
Identifier: GO:0005641
Synonyms: nuclear intermembrane space; perinuclear space
Parent terms: is a organelle envelope lumen; part of nuclear envelope
Aspect: cellular component
Evidence codes: IEA electronic annotation

Genes annotated directly (1):
- CD2AP (CD2 associated protein): is active in, IEA

Genes annotated directly: located in, IEA (5):
APP, CACYBP, IGF2R, ALOX5, SORL1
